Gene list: protein subcellular localization variant WBPhenotype:0000436
Species: Caenorhabditis elegans
Database: WormEnrichr library Phenotypes WormBase 2018
Set type: genes associated with a phenotype

Genes (291):
pkc-3, tac-1, Y57G11C.t1, meg-1, mpdu-1, K12C11.1, tag-342, rrf-1, rpm-1, xbp-1, snr-3, cil-2, par-1, fzy-1, prp-40, erm-1, 21ur-6217, mis-12, abl-1, lin-13, npp-9, puf-6, rpn-8, unc-60, rps-8,
cul-3, zen-4, H01G02.4, lit-1, let-70, zyg-9, daf-1, puf-10, frk-1, unc-13, 21ur-12336, mom-5, B0511.6, aspm-1, gna-2, lin-26, cas-1, rec-8, C17G10.13, imb-1, akt-1, par-5, vrk-1, snr-7, xbx-1,
cal-6, zhp-3, ima-2, ing-3, pbo-1, vhl-1, ftt-2, nol-56, chin-1, knl-3, bir-1, trpp-3, F53E2.2, oga-1, elo-5, pptr-1, prx-10, cdc-42, rpn-6.1, eif-3.B, glp-1, rad-51, drh-3, unc-45, hmp-2,
unc-116, inx-9, col-64, csn-3, gon-1, dcn-1, cmd-1, npp-19, lab-1, pcca-1, mys-1, snr-1, Y73B3A.3, rps-11, vab-1, gpr-2, soc-1, lmn-1, daf-18, atp-3, mat-3, zyg-1, sec-23, pry-1, hcp-1,
hcp-4, F53F4.11, swt-4, pcyt-2.1, unc-11, symk-1, ttx-7, rpn-2, lagr-1, csr-1, puf-7, vab-9, tra-2, capg-1, haf-1, lonp-1, ego-1, C33D12.17, unc-95, dapk-1, rab-6.1, age-1, emb-27, ulp-2, cogc-6,
rec-1, inf-1, let-60, dnc-1, mex-6, C30H6.9, unc-78, casy-1, let-413, rps-3, mbk-2, npp-5, cacn-1, eat-6, hyls-1, Y71H2AL.2, unc-18, pat-6, cgef-1, trr-1, spd-5, cil-3, mes-1, hpr-9, dyf-18,
apr-1, cdc-14, amph-1, sex-1, mep-1, Y39G10AR.11, par-3, 21ur-6759, cup-5, ccpp-1, Y73B3A.21, cdk-1, klc-2, him-3, ogt-1, hmr-1, dnc-2, par-4, rsbp-1, daf-2, npp-12, tim-1, sas-5, mig-6, mel-28,
wrm-1, ceh-31, zim-1, gpa-16, gpr-1, nra-1, ran-1, osm-6, dsh-2, ekl-1, spg-7, div-1, unc-104, chc-1, hcp-3, mlt-10, eps-8, gld-1, sand-1, M117.3, dlg-1, lin-5, madd-2, rpn-7, emb-8,
spd-2, sep-1, nmy-2, hmp-1, prmt-1, ire-1, mom-2, kbp-2, him-8, knl-1, hcp-2, unc-29, wts-1, eif-2Bdelta, rme-2, oac-39, egl-45, 21ur-9109, xpo-1, lin-10, akt-2, hop-1, rbx-1, arl-8, ran-2,
mom-4, rpn-1, par-2, snr-6, F57B9.3, 21ur-7052, rike-1, mrt-2, npp-8, 21ur-2705, mex-5, rpt-6, syd-2, npp-3, sad-1, rab-7, rpn-3, eat-4, inpp-5K, syp-1, unc-51, scc-3, 21ur-2256, gsk-3, fasn-1,
mpk-1, arx-1, Y66D12A.13, baf-1, dhc-1, ifg-1, ubc-12, ipla-1, snr-5, prx-5, eif-3.F, air-1, ins-7, msh-5, fem-3, vha-6, lpin-1, Y39B6A.49, vab-19, cgh-1, smo-1, srz-80, itsn-1, unc-97, puf-5,
air-2, dhs-28, unc-6, egl-9, snr-2, snr-4, pop-1, 21ur-14503, hda-1, Y110A7A.9, cil-5, npp-13, ZC262.7, F58A4.6, cul-2, Y73B3A.1
